Organism: Saccharomyces cerevisiae S288C
Source: Alliance of Genome Resources disease annotations
Evidence codes: IEA electronic annotation

Associated genes (1):
- RUD3 (Rud3p): implicated via orthology, IEA based on TSPOAP1 (Hsa)

Disease: dystonia 22, juvenile-onset
A dystonia characterized by progressive, generalized dystonia associated with cognitive decline and cerebellar atrophy on brain imaging that has material basis in homozygous loss-of-function mutation in the TSPOAP1 gene (610764) on chromosome 17q22.
Identifier: DOID:0060966
Synonyms: DYT22JO
Parent terms: is a autosomal recessive disease; is a dystonia
